Organism: Homo sapiens
Source: Harmonizome dataset GDSC Cell Line Gene Expression Profiles
Set type: cell line
Association: gene-cell line associations by differential expression of gene across cell lines
Measurement: gene expression by microarray

High expression (44):
TMEM50A, WDR25, ATP8A2, SHB, SLC25A51, MSH4, ANKRD2, BCL7B, FHIT, CRIM1, INSL3, MAP3K9, PPME1, GAL3ST1, STYXL1, STAG1, CYTL1, PRRX2, DHRS3, PNPLA4, PRR5, ADGRG6, EIF4H, GLS, HOXA5,
TRAPPC2L, HOXA2, FGF18, HNRNPH2, FPGT, DNM2, FSTL3, ARAP2, PAWR, ZSCAN32, PISD, EXD2, MTCL1, LAD1, DAPK3, BCAR3, GPALPP1, HKDC1, HAVCR1

Low expression (334):
DPP8, ADAMDEC1, TESPA1, MYOZ2, TP63, VGLL1, TRIM29, GSTA3, SNTG1, CCR7, CYP2B6, MX2, CD36, ADGRF1, GABRR2, MAP3K13, BFAR, RDH16, NHLH2, OR2S2, SCGB1D1, HRC, PER2, ABCF1, ADAMTS2,
STAR, CCL18, TFPI, ZBTB16, CCKAR, NDST4, PRSS3, ECE2, PAPOLB, MED31, CASR, SOX21, IKZF3, ROM1, RYR3, PLVAP, H1-5, CSN2, MAGEB4, NAV1, NTSR2, OCM, MAGEL2, PDCD1LG2, ZNF609,
CISH, CPN1, NXF3, SAG, NTSR1, PPBPP2, CD244, FAM20B, SLC14A2, SNHG14, PACRG, TNR, PRAMEF10, CHIT1, CCDC87, NPY4R, CDSN, PDS5B, EXTL1, CCT7, SIGLEC5, DZIP1, UNC5C, KLRC3, SEC31A,
GPLD1, TEX13A, CHRNA4, PAPSS2, MGC4859, FST, FAIM2, DDN, HOXD12, KIR3DL1, SIRPG, CNTF, PCDHB11, FGB, EPB42, GRM5, KIR2DS5, SLC6A12, CXCL11, HTR7P1, CRNN, LTK, NRAP, FOLR2, FEZF2,
MAGEA11, LORICRIN, TNP2, SMAP1, NSG2, DAZL, B3GALT1, ITK, THPO, HGF, MYH6, BRINP3, FBP1, DUSP21, HCRT, GPR68, C5AR2, TBXT, BMP3, LRP1, SOX10, OR10C1, RIC3, SPAG9, TMEM143,
PPP2R2B, KLHL4, MXRA8, RPL3L, IL33R, HTR7, APOD, ST8SIA1, TRGV7, SLC6A14, COLEC10, APOL5, ATP2B3, CLC, PER1, RASGRP2, IGLL1, HBA1, AMPD1, PGM5, OLFM4, NCR1, SSX5, SOX17, FHL5,
SNRPN, LOC57399, RBPJL, CHRM2, WNT11, LRIT1, CHAT, CCK, FUT3, GPR173, FABP4, CA14, MFAP2, DPF3, TPTE, GLRA2, DLEC1, TRGV5, KRT84, ASB4, FUT6, RSPH6A, NFE2, LMX1B, CDH20,
NPY2R, TFAP2B, NAALADL1, BPNT1, PRRX1, IRF4, MB, SLCO1B1, RDH8, IGLC2, GPR52, ALDOB, CTAG2, SEMA6C, MAB21L2, NPPC, CPT1A, ARSF, DDX51, GML, SLC6A13, MYCN, PLIN1, VASP, GGT5,
CSF2RB, PGR, ITIH4, KIAA1614, SLC22A3, ACP3, HPD, MTNR1B, TNFRSF10C, FABP2, BPIFA1, MFNG, ATP1B2, DENND2A, LRRC15, C4BPB, GZMM, PKDREJ, FLJ11292, ATP1B4, ANP32CP, LAMA2, B3GALT4, KCNK2, AKR1B10,
HIGD1B, BAALC, IGF2, KIR2DL2, H2BC13, ANGPTL3, MPPED1, CD1D, TLR4, KRT33A, TRIM10, TNP1, KIR3DL3, TAAR5, FUT5, ITM2A, ZNF442, WFDC1, PTPRJ, CACNA1F, FES, WNT4, HTN1, USH2A, NLRP3,
F2, S100A8, KCNQ4, KCNJ3, PKLR, CCL20, NXF2, WNT7A, CSH2, CES1, TPO, AGTR2, CACYBP, APOA4, ZNRF4, TPSG1, CER1, CA1, SCAND2P, PDZD7, NRXN1, TENT5C, BIN2, CD180, CLCA4,
FCMR, OCLM, IL1A, HBD, XYLT2, EBF2, CDH13, MARCO, KIR2DL3, CNGB1, GRIA3, CHRNA3, PSG2, CEACAM1, GCM2, PTGER1, RASGRF1, RPL41, GP2, DPEP2, SRY, PDE6G, KRT35, ABCC9, OR51E2,
MEP1A, SSBP2, SERPINC1, CRISP2, CCIN, TAF1B, SERPINB3, SCG3, PGLYRP1, ATL2, PLCL1, TAS2R3, KCNMB1, ADRA1B, GPR87, IGLV6-57, NDN, GABRG2, RPLP1, CELA2A, ATP8B1, ZP2, GK2, CASZ1, TMT1A,
CMKLR1, IGLC1, FZR1, PCDH1, ARHGAP28, GK3, FOXF1, PIDD1, CAB39L

Gene set: OC-314
disease: cystoadenocarcinoma, low differentiated, papillary serous; G2/3 FIGO stage III c (Cell Line Ontology, CLO_0008231)
